# virion assembly

Organism: Escherichia coli K-12
Source: Gene Ontology annotations
Aspect: biological process
Evidence codes: IMP mutant phenotype

A late phase of the viral life cycle during which all the components necessary for the formation of a mature virion collect at a particular site in the cell and the basic structure of the virus particle is formed.

Genes annotated directly (2):
- groL (chaperonin GroEL): acts upstream of or within, IMP PMID:7015340
- groS (cochaperonin GroES): acts upstream of or within, IMP PMID:7015340

Identifier: GO:0019068
Synonyms: viral assembly; viral particle assembly; virion assembly and maintenance; virion organization; virus assembly; virus particle assembly
Parent terms: is a viral process; part of viral life cycle
